# TESK1

Organism: Homo sapiens
Source: miEAA, NPInter mature

microRNAs (9):
- hsa-miR-138-2-3p
- hsa-miR-663a
- hsa-miR-92a-1-5p
- hsa-miR-3180-3p
- hsa-miR-3151-5p
- hsa-miR-1207-3p
- hsa-miR-671-3p
- hsa-miR-3196
- hsa-miR-1908-5p
